microRNA set: cellular response to macrophage colony-stimulating factor stimulus (GO:0036006)
Species: Homo sapiens
Database: miEAA, GO Annotations indirect mature

microRNAs (60):
- hsa-miR-3692-5p
- hsa-miR-4635
- hsa-miR-26b-5p
- hsa-miR-330-5p
- hsa-miR-93-3p
- hsa-miR-5088-3p
- hsa-miR-3064-5p
- hsa-miR-26a-5p
- hsa-miR-1277-5p
- hsa-miR-6824-3p
- hsa-miR-6507-5p
- hsa-miR-6739-3p
- hsa-miR-507
- hsa-miR-5685
- hsa-miR-4794
- hsa-miR-3680-3p
- hsa-miR-4469
- hsa-miR-4273
- hsa-miR-5701
- hsa-miR-642a-5p
- hsa-miR-4690-3p
- hsa-miR-17-5p
- hsa-miR-5585-3p
- hsa-miR-518c-5p
- hsa-miR-3619-3p
- hsa-miR-34a-5p
- hsa-miR-452-5p
- hsa-miR-4677-5p
- hsa-let-7d-3p
- hsa-miR-2117
- hsa-miR-664a-5p
- hsa-miR-4691-5p
- hsa-miR-155-5p
- hsa-miR-33b-5p
- hsa-miR-192-5p
- hsa-miR-7156-5p
- hsa-miR-26a-2-3p
- hsa-miR-6504-5p
- hsa-miR-1248
- hsa-miR-22-3p
- hsa-miR-335-5p
- hsa-miR-218-1-3p
- hsa-miR-6749-3p
- hsa-miR-6764-3p
- hsa-miR-582-3p
- hsa-miR-2276-5p
- hsa-miR-4326
- hsa-miR-6792-3p
- hsa-miR-190a-3p
- hsa-miR-4686
- hsa-miR-33a-5p
- hsa-miR-450b-5p
- hsa-miR-149-5p
- hsa-miR-326
- hsa-miR-5011-5p
- hsa-miR-6892-3p
- hsa-miR-3191-5p
- hsa-miR-6071
- hsa-miR-557
- hsa-miR-6882-3p
